Organism: Danio rerio
Source: Alliance of Genome Resources disease annotations
Evidence codes: IEA electronic annotation

Associated genes (1):
- gjb3 (gap junction protein beta 3): implicated via orthology, IEA based on GJB3 (Hsa)

Disease: autosomal dominant nonsyndromic deafness 2B
An autosomal dominant nonsyndromic deafness that is characterized postlingual onset in the fourth decade of life with by high frequency progressive hearing loss and has material basis in mutation in the GJB3 gene on chromosome 1p34.3.
Identifier: DOID:0110559
Synonyms: autosomal dominant deafness 2B; AUTOSOMAL DOMINANT NONSYNDROMIC HEARING LOSS 2B; DFNA2B
Parent terms: is a autosomal dominant nonsyndromic deafness
